PLCB1 (Homo sapiens): relations recorded in curated interaction databases

PLCB1 interacts with ANPEP (BioGRID) [PMID 34709727]; APEX1 (BioGRID) [PMID 28986522]; ARF6 (BioGRID) [PMID 34079125]; ATF2 (BIND) [PMID 15546613]; BTN2A1 (IntAct/BioGRID) [PMID 26186194, 28514442, 33961781]; C11orf52 (BioGRID) [PMID 34079125]; CEP76 (IntAct/BioGRID) [PMID 25416956]; CREBBP (BIND) [PMID 15616580]; CTBP1 (IntAct/BioGRID) [PMID 25416956]; CTBP2 (IntAct/BioGRID) [PMID 25416956]; DEF8 (IntAct/BioGRID) [PMID 28514442, 33961781]; DPP4 (BioGRID) [PMID 34709727]; E2F1 (BIND) [PMID 10766737, 11799067]; E2F2 (BIND) [PMID 10766737]; E2F3 (BIND) [PMID 10766737]; E2F4 (BIND) [PMID 10766737, 11799067, 15525513, 15782160]; ELP3 (BIND) [PMID 15616580]; ERBB2 (BIND) [PMID 15380516]; GAN (BioGRID) [PMID 26460568]; GNA11 (BioGRID) [PMID 12193606]; GNAQ (BioGRID/HPRD) [PMID 11753430, 12193606, 16754659]; GRK2 (BioGRID) [PMID 10567430]; H1-1 (IntAct/BioGRID) [PMID 30021884]; H3-3A (BIND) [PMID 15616580]; H3-3B (BIND) [PMID 15616580].
PLCB1 interacts with HNF1A (BIND) [PMID 14988562]; HRAS (IntAct/BioGRID) [PMID 30194290, 30639242]; IFI35 (BIND) [PMID 15380516]; JUN (BIND) [PMID 15546613]; KCNE3 (BioGRID) [PMID 33961781]; KISS1R (IntAct) [PMID 18772143]; KRAS (IntAct/BioGRID) [PMID 30194290, 30639242, 34079125]; KRIT1 (BioGRID) [PMID 12821674]; LAMP1 (IntAct/BioGRID) [PMID 29568061, 34079125]; LAMP2 (BioGRID) [PMID 34079125]; LYN (BioGRID) [PMID 34079125]; MAPK1 (HPRD) [PMID 11481231]; MAPK3 (HPRD) [PMID 11287604]; MAPT (IntAct) [PMID 35063084]; NHERF1 (BioGRID/HPRD) [PMID 10980202, 12193606]; NR3C1 (BioGRID) [PMID 31182584]; NRAS (IntAct/BioGRID) [PMID 30194290]; NRP1 (BioGRID) [PMID 34709727]; PARD3 (BIND/HPRD) [PMID 15782111]; PARD6A (BIND/HPRD) [PMID 15782111]; PCF11 (BioGRID) [PMID 22939629]; PHB2 (IntAct/BioGRID) [PMID 30021884]; PKHD1 (HPRD) [PMID 15782111]; POLR2A (BIND) [PMID 15899964]; PRKCA (HPRD) [PMID 11278470].
PLCB1 interacts with PRKCD (HPRD) [PMID 11278470]; PRNP (IntAct/BioGRID) [PMID 29791485]; PTGER3 (IntAct/BioGRID) [PMID 26186194, 28514442, 33961781]; RAB2A (BioGRID) [PMID 34079125]; RAB35 (BioGRID) [PMID 34079125]; RBL2 (BIND) [PMID 10766737, 15525513]; RGS12 (HPRD) [PMID 9651375]; RGS4 (HPRD) [PMID 11148035]; RHOB (BioGRID) [PMID 34079125]; SMARCA4 (BIND) [PMID 15616580]; SNCA (BioGRID) [PMID 15605986]; SPON1 (HPRD) [PMID 11941371]; SPTBN1 (IntAct/BioGRID) [PMID 20936779]; TAF1 (BIND) [PMID 15899964]; TFCP2 (IntAct/BioGRID) [PMID 25416956]; TMPRSS11B (BioGRID) [PMID 34709727]; TRIM67 (BioGRID) [PMID 36215168]; TRPC3 (HPRD) [PMID 15623527]; TRPM7 (BioGRID) [PMID 11941371]; VIRMA (BioGRID) [PMID 29507755]; ZRANB1 (BioGRID) [PMID 35944360].
PLCB1 is in a complex with PARD3 (CORUM) [PMID 15782111]; PARD6A (CORUM) [PMID 15782111].